RMEV
Caenorhabditis elegans, Alliance of Genome Resources curated wild-type expression

Ring motor neuron

Identifier: WBbt:0005021
Parent terms: is a RME; is a head neuron

Genes expressed here (57):
- acr-14 (AcetylCholine Receptor): (Nematoda Life Stage, in situ reporter) PMID:15780142
- add-1 (Adducin-related protein 1;Class II aldolase/adducin N-terminal domain-containing protein): (Nematoda Life Stage, in situ reporter) PMID:22307086
- avr-15 (Ig-like domain-containing protein;Neurotransmitter-gated ion-channel transmembrane domain-containing protein): (Nematoda Life Stage, in situ reporter) PMID:9312045
- cam-1 (Tyrosine-protein kinase receptor cam-1): (Nematoda Life Stage, in situ reporter) PMID:10556063; (Nematoda Life Stage, in situ reporter) PMID:20711352
- ceh-100 (Homeobox domain-containing protein): (L4 larva Ce, expression assay) PMID:32814896
- ceh-21 (Homeobox protein ceh-21): (L4 larva Ce, in situ reporter) PMID:32814896
- ceh-24 (Homeobox protein ceh-24): (L4 larva Ce, expression assay) PMID:32814896
- ceh-27 (Homeobox domain-containing protein): (L4 larva Ce, in situ reporter) PMID:32814896
- ceh-30 (Homeobox protein ceh-30): (L4 larva Ce, in situ reporter) PMID:32814896
- ceh-32 (Homeobox protein ceh-32): (L4 larva Ce, expression assay) PMID:32814896
- ceh-38 (Homeobox protein ceh-38;One cut domain family member): (L4 larva Ce, in situ reporter) PMID:32814896
- ceh-39 (Homeobox protein ceh-39): (L4 larva Ce, in situ reporter) PMID:32814896
- ceh-41 (Homeobox domain-containing protein): (L4 larva Ce, in situ reporter) PMID:32814896
- ceh-44 (Homeobox protein cut-like ceh-44): (L4 larva Ce, expression assay) PMID:32814896
- ceh-48 (One cut domain family member): (L4 larva Ce, in situ reporter) PMID:32814896
- ceh-5 (Homeobox protein ceh-5): (Nematoda Life Stage, in situ reporter) PMID:32601060
- ceh-58 (Homeobox domain-containing protein): (L4 larva Ce, expression assay) PMID:32814896
- ceh-74 (Homeobox domain-containing protein): (L4 larva Ce, in situ reporter) PMID:32814896
- ceh-82 (Homeobox domain-containing protein): (L4 larva Ce, in situ reporter) PMID:32814896
- ceh-88 (Homeobox domain-containing protein): (L4 larva Ce, in situ reporter) PMID:32814896
- ckr-1 (G-protein coupled receptors family 1 profile domain-containing protein): (Nematoda Life Stage, in situ reporter) PMID:35139370; (Nematoda Life Stage, in situ reporter) PMID:34766905
- cwn-2 (Protein Wnt-2): (Nematoda Life Stage, in situ reporter) PMID:20711352
- dop-2 (Dopamine receptor 2): (Nematoda Life Stage, in situ reporter) PMID:33378642
- dsh-1 (DiSHevelled related): (Nematoda Life Stage, in situ reporter) PMID:29463707; (Nematoda Life Stage, in situ reporter) PMID:20711352
- exc-7 (RRM domain-containing protein): (newly molted young adult hermaphrodite Ce, expression assay) PMID:32550450
- glr-1 (Glutamate receptor 1): (Nematoda Life Stage, in situ reporter) PMID:33378642
- glr-5 (GLutamate Receptor family (AMPA)): (Nematoda Life Stage, in situ reporter) PMID:11222641
- gpla-1 (Bursicon): (Nematoda Life Stage, in situ reporter) PMID:37409228
- gplb-1 (Glycoprotein hormone subunit beta domain-containing protein): (Nematoda Life Stage, in situ reporter) PMID:37409228
- lim-4 (LIM/homeobox protein lim-4): (Nematoda Life Stage, in situ reporter) PMID:10421632
- lin-41 (Protein lin-41): (Nematoda Life Stage, expression assay) PMID:35622497
- madd-4 (Protein madd-4): (Nematoda Life Stage, in situ reporter) PMID:22014523
- mod-1 (Serotonin-gated chloride channel mod-1): (Nematoda Life Stage, in situ reporter) PMID:23023001
- msi-1 (RNA-binding protein Musashi homolog 1): (Nematoda Life Stage, in situ reporter) PMID:24630719
- nhr-67 (Nuclear hormone receptor family member nhr-67): (Nematoda Life Stage, in situ reporter) PMID:19641012
- nmr-1 (LITAF domain-containing protein): (Nematoda Life Stage, in situ reporter) PMID:33378642
- npr-10 (G-protein coupled receptors family 1 profile domain-containing protein): (Nematoda Life Stage, in situ reporter) PMID:34465863
- ntr-2 (Nematocin receptor 2): (Nematoda Life Stage, in situ reporter) PMID:23112335; (Nematoda Life Stage, in situ reporter) PMID:23112336
- odr-2 (Homolog of Odr-2 (Two);Protein quiver;Protein sleepless): (Nematoda Life Stage, in situ reporter) PMID:11139503
- pdf-1 (Pigment dispersing factor homolog pdf-1): (Nematoda Life Stage, in situ reporter) PMID:19686386
- pdfr-1 (Calcitonin receptor-like protein 1): (Nematoda Life Stage, in situ reporter) PMID:33378642; (Nematoda Life Stage, in situ reporter) PMID:23143519; 1 more
- rig-4 (Protein sidekick homolog): (Nematoda Life Stage, in situ reporter) PMID:19341471
- rig-6 (Contactin rig-6): (Nematoda Life Stage, in situ reporter) PMID:19341471
- sax-3 (Protein sax-3): (Nematoda Life Stage, in situ reporter) PMID:29463707
- ser-2 (G-protein coupled receptors family 1 profile domain-containing protein;Tyramine receptor Ser-2): (Nematoda Life Stage, in situ reporter) PMID:33378642
- snf-11 (Transporter): (Nematoda Life Stage, in situ reporter) PMID:16641366; (Nematoda Life Stage, in situ reporter) PMID:15542610; 2 more
- sox-2 (HMG box domain-containing protein;Transcription factor sox-2): (Nematoda Life Stage, RNA in situ) PMID:26153233; (Nematoda Life Stage, in situ reporter) PMID:26341465
- sqr-1 (G-protein coupled receptors family 1 profile domain-containing protein;Putative G-protein coupled receptor F59B2.13): (Nematoda Life Stage, RNA in situ) PMID:7581456
- srab-4 (Serpentine Receptor, class AB (Class A-like)): (Nematoda Life Stage, in situ reporter) PMID:15618405
- unc-25 (Glutamate decarboxylase;Glutamate decarboxylase 1): (Nematoda Life Stage, expression assay) PMID:8332190; (Nematoda Life Stage, expression assay) PMID:27740909; 4 more
- unc-46 (Lysosome-associated membrane glycoprotein 5): (Nematoda Life Stage, in situ reporter) PMID:27740909; (Nematoda Life Stage, in situ reporter) PMID:33378642
- unc-47 (Vesicular GABA transporter): (Nematoda Life Stage, in situ reporter) PMID:9349821; (Nematoda Life Stage, in situ reporter) PMID:27740909; 1 more
- unc-9 (Innexin;Innexin unc-9): (Nematoda Life Stage, in situ reporter) PMID:19621339
- vav-1 (Protein vav;Protein vav-1): (Nematoda Life Stage, in situ reporter) PMID:25412913
- wrk-1 (Ig-like domain-containing protein): (Nematoda Life Stage, in situ reporter) PMID:19341471
- zag-1 (Zinc finger E-box-binding homeobox protein zag-1): (L4 larva Ce, in situ reporter) PMID:32814896; (Nematoda Life Stage, in situ reporter) PMID:30291162
- zmp-2 (Matrix metalloproteinase-B): (adult Ce, in situ reporter) PMID:20600277
